Gene list: gmds
Organism: Homo sapiens
Source: Harmonizome dataset GeneRIF Biological Term Annotations
Set type: biological term
Association: gene-biological term associations from literature-supported statements describing functions of genes
Measurement: association by literature curation
GDP-mannose 4,6-dehydratase. GDP-mannose 4,6-dehydratase (GMD; EC 4.2.1.47) catalyzes the conversion of GDP-mannose to GDP-4-keto-6-deoxymannose, the first step in the synthesis of GDP-fucose from GDP-mannose, using NADP+ as a cofactor. The second and third steps of the pathway are catalyzed by a single enzyme, GDP-keto-6-deoxymannose 3,5-epimerase, 4-reductase, designated FX in humans (MIM 137020).[supplied by OMIM, Aug 2009] (NCBI Entrez Gene Database, 2762)

Genes (4):
TNFSF10 AFAP1 GMDS ABCA1
